Organism: Mus musculus
Source: miEAA, miRWalk Pathways mature

microRNAs (18):
mmu-miR-17-5p mmu-miR-324-3p mmu-miR-149-5p mmu-miR-24-3p mmu-miR-340-5p mmu-miR-15a-5p mmu-miR-26a-5p mmu-miR-541-5p mmu-miR-124-3p mmu-miR-9-5p mmu-miR-34b-5p mmu-miR-181a-5p mmu-miR-7b-5p mmu-miR-362-5p mmu-miR-758-3p mmu-miR-425-5p mmu-miR-223-3p mmu-miR-297a-5p

microRNA set: mmu01040 Biosynthesis of unsaturated fatty acids
